# chr1 162217814 162223477

Organism: Mus musculus
Source: miEAA, miRBase Cluster precursor

microRNAs (2):
mmu-mir-214, mmu-mir-199a-2
